# presynaptic endosome membrane (GO:0098954)

Organism: Mus musculus
Source: miEAA, GO Annotations indirect mature

microRNAs (9):
- mmu-miR-1192
- mmu-miR-124-3p
- mmu-miR-297a-5p
- mmu-miR-3078-5p
- mmu-miR-425-5p
- mmu-miR-495-3p
- mmu-miR-541-5p
- mmu-miR-742-3p
- mmu-miR-758-3p
